Set: lcr
Species: Homo sapiens
Database: Harmonizome dataset GeneRIF Biological Term Annotations
Set type: biological term
Association: gene-biological term associations from literature-supported statements describing functions of genes
Measurement: association by literature curation

Genes (11):
- KDM5C (lysine demethylase 5C)
- KAT5 (lysine acetyltransferase 5)
- IL4 (interleukin 4)
- DES (desmin)
- SKP2 (S-phase kinase associated protein 2)
- NFE2 (nuclear factor, erythroid 2)
- GATA1 (GATA binding protein 1)
- HBG2 (hemoglobin subunit gamma 2)
- TGFB1 (transforming growth factor beta 1)
- GH1 (growth hormone 1)
- HBB (hemoglobin subunit beta)
